Organism: Danio rerio
Source: FishEnrichr library GO Biological Process 2018
Set type: genes annotated to a Gene Ontology biological process

Genes (30):
ache brinp1 brinp2 brinp3a brinp3b casp3a cpeb1b cpeb4a entpd1 entpd2a entpd2b glra1 lamtor2 lamtor3 lamtor4 raraa rarab rarga rargb rptor rraga rragca rragcb rragd sesn1
sesn2 sesn3 sh3bp4a si:zfos-80g12 slc38a9

Gene set: cellular response to acid chemical (GO:0071229)
